Organism: Rattus norvegicus
Source: Gene Ontology annotations
Aspect: biological process
Evidence codes: IBA biological aspect of ancestor; IEA electronic annotation; ISO sequence orthology; ISS sequence or structural similarity

Genes annotated directly (5):
- Macrod1 (mono-ADP ribosylhydrolase 1): involved in, ISS; ISO
- Oard1 (O-acyl-ADP-ribose deacylase 1): involved in, ISO
- Adprhl1 (ADP-ribosylhydrolase like 1): involved in, IEA
- Macrod2 (mono-ADP ribosylhydrolase 2): involved in, IEA; ISO
- Adprh (ADP-ribosylarginine hydrolase): involved in, IEA; ISS; IBA; ISO

Further genes annotated to more specific terms (1):
Adprs

GO term: protein de-ADP-ribosylation
The process of removing one or more ADP-ribose residues from a protein.
Identifier: GO:0051725
Synonyms: poly(ADP-ribose) removal from protein; protein amino acid de-ADP-ribosylation; protein poly(ADP-ribose) catabolic process; protein poly(ADP-ribose) catabolism; protein poly(ADP-ribose) degradation; protein poly(ADP-ribose) hydrolysis
Parent terms: is a protein modification process
Child terms with annotated genes: peptidyl-serine ADP-deribosylation (1); peptidyl-glutamate ADP-deribosylation (3)
